# hyper IgE syndrome

Organism: Homo sapiens
Source: DISEASES (Jensen lab), knowledge channel; confidence from 1 to 5

A hyperimmunoglobulin syndrome that is characterized by eczema, distinct facial features, a tendency to experience bone fractures and recurrent bacterial infections of the skin and lungs.

Genes annotated directly (2):
- STAT3 (signal transducer and activator of transcription 3): confidence 5, MedlinePlus
- ZNF341 (zinc finger protein 341): confidence 5, MedlinePlus

Identifier: DOID:0080545
Synonyms: HIE Syndrome; HIE syndromes; Hyper-IgE Syndromes; Hyperimmunoglobulinemia E Syndrome; Hyperimmunoglobulinemia E Syndromes; hyperimmunoglobulin E recurrent infection syndrome
Parent terms: is a hyperimmunoglobulin syndrome; is a phagocyte bactericidal dysfunction
Child terms with annotated genes: autosomal dominant hyper-IgE syndrome 1 with recurrent infections (2)
